Cell type: Hemangioblast, Mesonephros
Species: Mus musculus
Database: CellMarker 2.0
Cell Ontology: CL:0002418
Papers: Identification of podocalyxin-like protein 1 as a novel cell surface marker for hemangioblasts in the murine aorta-gonad-mesonephros region. Immunity 1999 (PMID 10591182)
Tissue: Mesonephros
Condition: normal

Marker genes (1):
- Podxl (podocalyxin-like): reported as PCLP-1; experiment (PMID 10591182)
